Kinome_1112
Homo sapiens, DSigDB

Evidence: kinase inhibitor profiling, Roche panel

Targets (3):
- CDC7 (cell division cycle 7): Ki 0.630957 nM
- CLK4 (CDC like kinase 4): Ki 5.01187 nM
- GSK3B (glycogen synthase kinase 3 beta): Ki 10.0 nM
